Organism: Gallus gallus
Source: Gene Ontology annotations
Aspect: molecular function
Evidence codes: IBA biological aspect of ancestor; IEA electronic annotation

Genes annotated directly (1):
- FDFT1 (farnesyl-diphosphate farnesyltransferase 1): enables, IEA; IBA

GO term: squalene synthase [NAD(P)H] activity
Catalysis of the reaction: 2 (2E,6E)-farnesyl diphosphate + H+ + NAD(P)H = 2 diphosphate + NAD(P)+ + squalene.
Identifier: GO:0051996
Synonyms: presqualene synthase activity; presqualene-diphosphate synthase activity; squalene synthase activity
Parent terms: is a prenyltransferase activity
